# PPP1R8P1

Organism: Homo sapiens
Source: miEAA, NPInter mature

microRNAs (4):
hsa-miR-100-5p hsa-miR-125b-5p hsa-miR-125a-3p hsa-miR-4319
